Organism: Homo sapiens
Source: ChEA3 tissue library, hematopoietic
Content: genes co-expressed with the factor in samples of this tissue

Co-expressed genes (300):
FSCN1P1, UNCX, C1QTNF4, PCDH7, HNRNPLP2, IGKV1D-22, RP11-403B2.10, BHLHE41, IGKV2D-23, ADRA2C, PRDM8, IGKV2-23, MATN4, RP11-983G14.2, ADAMTS10, COL9A2, IGKV1-22, HOXA11, PHKBP2, CXADRP2, RPS24, ZNF354B, CT45A5, PLD4, TMTC2,
SPON1, NKX2-3, CLIP2, RP11-1180F24.1, CSN1S1, PKD1P5, RP11-403B2.3, RP13-128O4.3, LTC4S, CHST13, GRIFIN, RP11-578F21.10, PLCG2, CT45A3, RPL26, PREX1, MARCKSL1P1, RP11-466H18.1, RP11-106M3.2, RASAL3, RP11-958N24.1, FLT3, IGKV3-34, KRT17P6, FIGNL2,
HOXA10, TRIM43B, AC092384.1, ARMH1, AHR, PARP10, AMN, CFD, OR10AH1P, SUCNR1, RPL4, RP11-1212A22.1, CAPN15, RIMBP3, TSPOAP1, PAWRP1, RGL2, JUND, ARHGAP4, CT45A10, DNAAF2, SYTL1, TBKBP1, EEF2, EIF1AXP2,
IL13RA1, PARVG, AC121251.1, ACY3, MEGF6, SSBP4, ATP8B4, OTX2, SIPA1, ESYT2, KRT17P1, AC055876.1, SAGE1, AHNAK, EMILIN3, DUSP9, P2RY1, TRBV6-8, RPL35, SOX2, TMEM102, NR0B1, C2CD4C, CTD-2207O23.3, RPL13,
NKX6-1, RPL12, EMB, MLLT6, AC171558.1, RPL17, AL513122.2, RP11-262H14.5, ATP8A1, CACNA2D4, TMEM191B, CSNK1A1P3, ARHGEF18, CLEC11A, CYBA, RBM14, CHPF2, H1-4, SOX14, FBXL19, BMI1, POU5F1, GPA33, GABRA5, RPL32,
LRRC24, GSN, GPC3, RPS17, RP11-47A17.2, RP11-434C1.4, PLPPR3, ARHGEF2, RP11-75L1.6, TP53I13, FES, NKX2-8, NUMA1, CHD3, TRGC1, RASGRP2, DOCK1, TRGJP1, RPS6, SNRNP70, RPL10A, GOLGA8N, DDI1, SMIM10L2A, ABT1P1,
NKX2-2, CST3, HOXC13, H6PD, KIF1A, HOXA13, HOXA9, RPL10, CDK6, C2CD4B, HOXA6, EEF1A2, COL2A1, NR1I2, HLX, TPCN1, LTB4R2, THEMIS3P, AIFM3, VPS51, BAHCC1, PEX6, GPSM1, MTCO2P29, RPL23AP42,
GLIPR1, JAG1, C11orf21, WDR81, KRT17P2, ARHGAP45, SLC38A10, RP13-766D20.1, MTA1, MAFK, FRAT1, EVA1B, GTF2I, VIM, ADGRG5, PWWP2B, GBX1, ACADVL, RP11-19P22.10, CTC-490E21.13, AKNA, PHRF1, ELOBP4, ATP5MC1P6, RP1-290F12.3,
USF2, RPS8, INTS1, OSBPL5, EMID1, RP11-213L8.1, PRAMEF13, PLXNB2, MATK, OR5M5P, H1-3, CICP7, RP11-178C3.8, MID1IP1, YBEY, GPR119, RPS6KA4, SUMO2P17, LINGO3, GOLGA8B, PCSK4, KCNS3, RP11-738O11.12, AC005609.2, ZNF787,
ABHD17A, MEST, ENPP7P13, OR5B3, SAPCD2P1, SOX21, PIGCP2, OR8B8, TNRC18, DEFB128, MRPL45P1, KRTAP19-7, GOLGA8A, GOLGA8M, DYNLL1P5, RP11-864G5.7, KDM5C, TMEM164, PALS1, PTCD2P1, OR8B9P, GPC4, MAN1A1, H3C7, MIB2,
SCRIB, NUP210, LINGO1, RPL19, RP11-24M17.5, PALM3, DYRK1A, DVL1, ATG16L2, PLXND1, RPS2P5, FLNA, RPS4X, RP11-294C11.11, ADAM11, MAP7D1, LRCH4, KRT8P29, AL022344.2, CSNK1G2, RPLP0, MAZ, PBXIP1, ADGRG6, DDX54,
PDE7A, GOLGA2P7, TSPAN32, PLEKHO1, EIF4A3P1, EPB41L2, RP4-597N16.1, STK17B, ZCCHC3, GPR27, GUCY2D, C3orf22, RP11-810K23.10, NOP53, CTBP2P2, ZNF587P1, FLII, CNTRL, CARD9, AP000936.5, RGS14, GOLGA8Q, FAAP100, PEG10, PTGER4

Transcription factor: NKX2-1 (NK2 homeobox 1)
